ZNF225 (zinc finger protein 225)
Homo sapiens, ChEA3 tissue library, adipose

Content: genes co-expressed with the factor in samples of this tissue

Co-expressed genes (300):
ZNF283, ZNF567, ZFP82, ZNF714, ZNF250, ZNF619, ZRANB3, ALG11, SLC60A2, KIAA0586, ABRAXAS1, ZNF347, ZNF780B, FGGY, ZNF470, ZNF555, MED17, TYW5, MTPAP, THAP6, ZNF674, GTPBP10, FAM227A, ZNF440, CFAP251,
NPAT, ZNF490, MCM9, ZNF549, TTC21B, DNAJC16, ZNF660, TMEM67, SPICE1, ZNF221, DENND2C, ZNF844, ZNF585B, ZNF665, ZNF544, LRRC57, EYA3, GMEB1, PPIP5K2, ZNF713, TSEN2, SCLT1, USP33, SLC4A1AP, DNAJC10,
AC016712.1, TBC1D32, SNIP1, ZC3H14, ZNF486, VPS13B, CEP76, ZNF791, CPLANE1, MTAP, XPNPEP3, SMAD2, ZNF708, RP11-286N22.8, SFT2D2, FAM161A, GIGYF2, ZNF583, ZNF773, RDH16, PABIR3, ZNF81, TEX9, ZNF197, ZNF554,
WFDC1, ZNF543, PRDM5, SBNO1, AK9, ZNF431, NMNAT1, MAP3K13, CCDC171, DPY19L2P2, ZNF623, ZNF765, C2orf81, ZNF667, ANKRD26, TOR1AIP2, ZNF605, PAPOLG, IFT81, ZNF737, ZNF774, ANXA13, ZNF542P, CMSS1, PCDHGA8,
TNFRSF9, ZNF675, BCAS4, ZNF724, QTRT2, PCDHA9, BDP1, ZKSCAN3, EYS, IYD, CYP20A1, DNAI4, SRD5A1, ZNF670-ZNF695, TMPRSS4, RP11-169L17.3, MDH1B, MCF2L2, IRGQ, SPEF2, ZNF562, ZNF626, SCAI, ZNF616, ECD,
B3GALNT2, ZNF587, ZNF264, AL023806.1, PEX26, RNFT2, CCDC125, KIAA2012, DLEU1, ADGRF1, CCDC90B, SYAP1, ATP10B, SLC35E3, FUT2, NRDE2, FANCM, MBD5, TGS1, RPAP2, ZFP14, COG6, TCEANC2, NCMAP, MIA3,
NEDD4, QSER1, DDX10, PDE6A, SPINK9, MYLK3, TOGARAM1, SLC27A5, PGM5P2, ZNF639, OLA1P3, AVL9, ACOXL, CYB5R4, OR7D2, SDCCAG8, ZNF8, TET1, ZNF814, GADL1, ABI2, ZNF606, MTRFR, INTU, DNAJC24,
TFPI, SPIN2A, TEX10, ANKRD36BP2, PUS7L, HUS1, C9orf85, CEP83, ZNF519, RP5-1000K24.2, EFCAB12, RPH3A, REST, CCDC30, MCPH1, MPHOSPH9, LIN28A, RNF115, CEP350, CCDC122, ADGRD2, ZKSCAN5, FUT8, ALMS1, ABCC9,
FERRY3, SLC6A20, UNC80, NME6, PAXIP1, GLB1L3, EFHC1, NIBAN3, DZANK1, PACRGL, HDAC8, C4BPB, ZNF846, TMEM40, ARSG, NBPF9, FRK, PHF3, PPP5D1P, TUT4, USF3, TRPM7, SLC28A2, PDE12, LINC02898,
PSTK, PCBD2, RP11-526A4.1, FAM47E, CTD-2311M21.2, MRPS17P1, SHPRH, NOPCHAP1, TAF2, WDPCP, ARL10, AC008072.1, TRIP11, CYB5R5, KPNA5, FBXL18, ZNF852, ZNF134, ERCC6L2, MAPKAPK5, ZFP42, C12orf60, TCAF2, ZZZ3, ZNF227,
ODF2L, FAM228B, ACSM2B, THOC5, DNAL1, PHACTR2, TMEM78, CC2D2A, BTBD7, CDC20B, HYKK, FAM227B, FBXL20, GPATCH2L, TMEM116, ZNF587B, CFAP97D1, POFUT3, HTN3, HELB, ZSCAN30, PLEKHA5, GPR82, NPAP1, ARHGEF9,
REV3L, N4BP2, NAV3, SRFBP1, TSPAN10, NOS1, KCNA7, ZNF611, RDH13, FIRRM, ZNF772, ZNF776, ZNF573, KYNU, ABCB9, KIF6, LRIG2, ZNF233, ANKRD17, SLC30A4, RNF222, OPRD1, CLASP1, ZNF292, SPG11
